Organism: Homo sapiens
Source: Enrichr library DisGeNET
Set type: genes associated with a disease
Resource: https://www.disgenet.org

Genes (31):
- MMP10 (matrix metallopeptidase 10)
- RMDN3 (regulator of microtubule dynamics 3)
- COL17A1 (collagen type XVII alpha 1 chain)
- NOTCH1 (notch receptor 1)
- MAPK3 (mitogen-activated protein kinase 3)
- FHIT (fragile histidine triad diadenosine triphosphatase)
- DSG3 (desmoglein 3)
- TGFBR2 (transforming growth factor beta receptor 2)
- TFAM (transcription factor A, mitochondrial)
- APOE (apolipoprotein E)
- NRF1 (nuclear respiratory factor 1)
- STAT3 (signal transducer and activator of transcription 3)
- KRT10 (keratin 10)
- MMP13 (matrix metallopeptidase 13)
- MMP12 (matrix metallopeptidase 12)
- APOA1 (apolipoprotein A1)
- PCNA (proliferating cell nuclear antigen)
- FOXP3 (forkhead box P3)
- ATF2 (activating transcription factor 2)
- MMP7 (matrix metallopeptidase 7)
- MAPK1 (mitogen-activated protein kinase 1)
- BCL2 (BCL2 apoptosis regulator)
- PPARGC1A (PPARG coactivator 1 alpha)
- CD44 (CD44 molecule (IN blood group))
- SLC12A9 (solute carrier family 12 member 9)
- CDKN1A (cyclin dependent kinase inhibitor 1A)
- EGF (epidermal growth factor)
- TP53 (tumor protein p53)
- S100A4 (S100 calcium binding protein A4)
- PTTG1 (PTTG1 regulator of sister chromatid separation, securin)
- FGFR3 (fibroblast growth factor receptor 3)

Gene list: Bowen's Disease
